Distal nebulin myopathy ORPHA:399103
Homo sapiens, Enrichr library Orphanet Augmented 2021

Set type: genes associated with a disease
Resource: http://www.orphadata.org/

Genes (101):
ABCA9 ABCC9 ABRA ADAM32 ADAMTSL3 AGBL1 AGO3 AKAP9 AKR1B15 AL023806 ANKRD36 AP000769 APOBEC2 ASB15 ASB4 ASH1L ASPA ASTN2 ATAD2B ATP9B B4GALNT2 BAZ2B BIRC6 BLTP1 BMS1P1
BRWD1 CACNA1S CCDC122 CCDC144A CCDC144BP CEP350 CFAP69 CHRNG EYS FAM186A FAM228B FBXO40 FRK FSIP2 GADL1 HELZ HERC1 HNRNPA1P54 INO80D INTU KANSL1L KIAA1328 KLHL40 KMT2C KPNA5
LMOD2 LMOD3 LRIG2 MBD5 MIPOL1 MYH1 MYH7B MYL1 MYLK3 MYOM3 N4BP2L2 NEB NEDD4 NOPCHAP1 NOS1 NPAP1 NPIPB4 OLA1P3 PGM5P2 POU5F2 RC3H1 RPAP2 RYR3 SHPRH SMG1
SMG1P1 SMG1P3 SPATA31G1 SPATA6L TAS2R30 TECRL TIGD1 TMEM182 TNRC6B TRIM72 TSPYL6 TTN UBN2 UBR3 UHRF2P1 USF3 VPS13B VPS13D WDPCP ZBTB37 ZC3H11D ZNF106 ZNF280D ZNF471 ZNF493
ZNF814
